familial atrial fibrillation 6
Homo sapiens, Rat Genome Database disease ontology annotations

A familial atrial fibrillation that has material basis in heterozygous mutation in the NPPA gene on chromosome 1p36.22.

Identifier: DOID:0061375
Synonyms: ATFB6
Parent terms: is a familial atrial fibrillation; is a autosomal dominant disease
Evidence codes: EXP inferred from experiment; IAGP association of genotype and phenotype

Genes annotated directly (1):
- NPPA (natriuretic peptide A): EXP from CTD; IAGP from OMIM; IAGP from ClinVar PMID:25741868; 1 more
